Organism: Mus musculus
Source: Gene Ontology annotations
Aspect: biological process
Further genes annotated only to more specific terms: 422
Evidence codes: IBA biological aspect of ancestor; IDA direct assay; IEA electronic annotation; IGI genetic interaction; IMP mutant phenotype; ISO sequence orthology; ISS sequence or structural similarity; NAS non-traceable author statement; TAS traceable author statement

Genes annotated directly (102):
- Ift25 (intraflagellar transport 25): acts upstream of or within, IMP (occurs in skeleton) PMID:22595669
- Jag2 (jagged 2): acts upstream of or within, IMP (results in development of maxilla) PMID:15721140; IMP (results in development of mandible) PMID:15721140
- Zic1 (zinc finger protein of the cerebellum 1): involved in, NAS PMID:11238441
- Epha2 (Eph receptor A2): acts upstream of or within, IMP PMID:11287184
- Foxc1 (forkhead box C1): acts upstream of or within, IMP PMID:10072431; IMP PMID:4784576; IMP PMID:5500588; IMP PMID:9635428
- Sox9 (SRY (sex determining region Y)-box 9): involved in, ISS; IEA; ISO
- Vdr (vitamin D (1,25-dihydroxyvitamin D3) receptor): acts upstream of or within, IMP PMID:9241280
- Rpl38 (ribosomal protein L38): acts upstream of or within, IMP PMID:21529712; TAS PMID:8995757
- Acd (adrenocortical dysplasia): acts upstream of or within, IMP (results in development of tail) PMID:15537664; IMP (results in development of axial skeleton cervical region) PMID:15537664
- Bmp4 (bone morphogenetic protein 4): acts upstream of or within, IDA (results in development of upper jaw alveolar sulcus) PMID:14654219; IMP (results in development of 1st branchial arch mandibular component ectoderm) PMID:15936012; IMP (results in development of 1st branchial arch mandibular component endoderm) PMID:15936012
- Npr3 (natriuretic peptide receptor 3): involved in, IDA PMID:10377427; IMP PMID:10377427
- Gdf3 (growth differentiation factor 3): involved in, ISS; IEA; ISO
- Hoxd10 (homeobox D10): acts upstream of or within, IGI with Hoxa10 (results in development of pelvic girdle skeleton) PMID:12869760; IGI with Hoxa10 (results in development of L1 vertebra) PMID:12869760; IGI with Hoxa10 (results in development of L2 vertebra) PMID:12869760; IGI with Hoxa10 (results in development of L3 vertebra) PMID:12869760; 19 more | involved in, IEA
- Zbtb16 (zinc finger and BTB domain containing 16): acts upstream of or within, IMP (results in development of axial skeleton) PMID:10835630; IMP PMID:6068186
- B3glct (beta-3-glucosyltransferase): acts upstream of or within, IMP PMID:31600785
- Ifitm5 (interferon induced transmembrane protein 5): acts upstream of or within, IMP PMID:33273604
- Gdf11 (growth differentiation factor 11): acts upstream of or within, IGI with Wfikkn2 PMID:24019467; IGI with Wfikkn1 PMID:24019467
- Comp (cartilage oligomeric matrix protein): acts upstream of or within, IGI with Col9a1 PMID:18191556
- Pum2 (pumilio RNA-binding family member 2): involved in, IDA PMID:30735131
- Gli2 (GLI-Kruppel family member GLI2): acts upstream of or within, IMP PMID:9006072
- Clec3b (C-type lectin domain family 3, member b): acts upstream of or within, IMP PMID:11604516
- Runx1 (runt related transcription factor 1): acts upstream of or within, IMP (results in development of skeleton) PMID:15389629
- Nfix (nuclear factor I/X): involved in, IMP PMID:17353270
- Ihh (Indian hedgehog): acts upstream of or within, IMP (results in development of skeleton) PMID:16278811 | involved in, IEA; ISO
- Bmp5 (bone morphogenetic protein 5): acts upstream of or within, IMP PMID:1339316
- Runx2 (runt related transcription factor 2): acts upstream of or within, IMP PMID:14688224; IMP (results in development of femur cartilage condensation) PMID:15050892
- Fgfrl1 (fibroblast growth factor receptor-like 1): acts upstream of or within, IMP (results in development of axial skeleton) PMID:19383940; IMP (results in development of pelvic girdle skeleton) PMID:19383940; IMP (results in development of facial bone) PMID:19383940
- Cdkn1c (cyclin dependent kinase inhibitor 1C): acts upstream of or within, IMP PMID:19276117
- Ctnnb1 (catenin beta 1): acts upstream of or within, IMP (results in development of limb long bone) PMID:15866163
- Recql4 (RecQ protein-like 4): acts upstream of or within, IMP (results in development of femur) PMID:16600186
- Gnaq (guanine nucleotide binding protein, alpha q polypeptide): acts upstream of or within, IMP PMID:9687499
- Bpnt2 (3'(2'), 5'-bisphosphate nucleotidase 2): acts upstream of or within, IMP PMID:18695242 | involved in, IBA
- Hoxd11 (homeobox D11): acts upstream of or within, IGI with Hoxa11 (results in development of pelvic girdle skeleton) PMID:12869760; IGI with Hoxa11 (results in development of S1 vertebra) PMID:12869760; IGI with Hoxa11 (results in development of S2 vertebra) PMID:12869760; IGI with Hoxa11 (results in development of S3 vertebra) PMID:12869760; 7 more
- Col1a2 (collagen, type I, alpha 2): involved in, IBA; IEA; ISO
- Lgals3 (lectin, galactose binding, soluble 3): acts upstream of or within, IGI with Mmp9 (results in development of metatarsal bone) PMID:15800063
- Wdr5 (WD repeat domain 5): acts upstream of or within, IDA PMID:11551928
- Mmp14 (matrix metallopeptidase 14 (membrane-inserted)): involved in, IMP PMID:10737763; IBA
- Edn1 (endothelin 1): acts upstream of or within, IMP (results in development of temporal bone) PMID:8152482; IMP (results in development of mandible) PMID:8152482; IMP (results in development of zygomatic bone) PMID:8152482
- Mmp9 (matrix metallopeptidase 9): acts upstream of or within, IGI with Lgals3 (results in development of metatarsal bone) PMID:15800063; IMP (results in development of metatarsal bone) PMID:15800063
- Hoxc10 (homeobox C10): acts upstream of or within, IGI with Hoxa10 (results in development of pelvic girdle skeleton) PMID:12869760; IGI with Hoxa10 (results in development of L1 vertebra) PMID:12869760; IGI with Hoxa10 (results in development of L2 vertebra) PMID:12869760; IGI with Hoxa10 (results in development of L3 vertebra) PMID:12869760; 18 more | involved in, IEA
- Trp63 (transformation related protein 63): acts upstream of or within, IMP PMID:10227294
- Rassf2 (Ras association (RalGDS/AF-6) domain family member 2): acts upstream of or within, IMP (results in development of tibia) PMID:22227519
- Ash1l (ASH1 like histone lysine methyltransferase): acts upstream of or within, IMP PMID:26333994
- Tgfb2 (transforming growth factor, beta 2): acts upstream of or within, IMP (results in development of axial skeleton) PMID:15531369; IMP (results in development of cranium) PMID:15531369 | involved in, IMP PMID:9217007
- Hexa (hexosaminidase A): acts upstream of or within, IGI with Hexb (results in development of rib) PMID:8896570; IGI with Hexb (results in development of frontal bone) PMID:8896570; IGI with Hexb (results in development of vertebra) PMID:8896570; IGI with Hexb (results in development of jaw) PMID:8896570; 2 more
- Nog (noggin): acts upstream of or within, IMP PMID:11784076 | involved in, IBA; IEA
- Tgfbr1 (transforming growth factor, beta receptor I): acts upstream of or within, IGI with Acvr2b (results in development of rib) PMID:16845371; IGI with Acvr2b (results in development of vertebra) PMID:16845371
- Usp1 (ubiquitin specific peptidase 1): acts upstream of or within, IMP PMID:21925315
- Acp2 (acid phosphatase 2, lysosomal): acts upstream of or within, IMP PMID:9228031
- Mir140 (microRNA 140): acts upstream of or within, IMP PMID:20466812
- Hes7 (hes family bHLH transcription factor 7): acts upstream of or within, IMP (results in development of axial skeleton) PMID:11641270
- Rai1 (retinoic acid induced 1): acts upstream of or within, IMP (results in development of head bone) PMID:15746153; IMP (results in development of nasal bone) PMID:17273973; IMP (results in development of head) PMID:17273973
- Ltbp3 (latent transforming growth factor beta binding protein 3): acts upstream of or within, IMP PMID:12379497
- Eif2ak3 (eukaryotic translation initiation factor 2 alpha kinase 3): acts upstream of or within, IMP PMID:11997520
- Dll3 (delta like canonical Notch ligand 3): involved in, IMP PMID:11923214; IEA; ISO
- Gpr161 (G protein-coupled receptor 161): involved in, IMP PMID:29222391
- Hoxa10 (homeobox A10): acts upstream of or within, IGI with Hoxc10 (results in development of pelvic girdle skeleton) PMID:12869760; IGI with Hoxc10 (results in development of L1 vertebra) PMID:12869760; IGI with Hoxc10 (results in development of L2 vertebra) PMID:12869760; IGI with Hoxc10 (results in development of L3 vertebra) PMID:12869760; 18 more | involved in, IEA
- Smpd3 (sphingomyelin phosphodiesterase 3, neutral): acts upstream of or within, IMP PMID:17591962; IDA PMID:24585429; IMP PMID:24585429
- Hoxa11 (homeobox A11): acts upstream of or within, IGI with Hoxc11 (results in development of pelvic girdle skeleton) PMID:12869760; IGI with Hoxc11 (results in development of S1 vertebra) PMID:12869760; IGI with Hoxc11 (results in development of S2 vertebra) PMID:12869760; IGI with Hoxc11 (results in development of S3 vertebra) PMID:12869760; 7 more
- Acvr2b (activin receptor IIB): acts upstream of or within, IGI with Tgfbr1 (results in development of rib) PMID:16845371; IGI with Tgfbr1 (results in development of vertebra) PMID:16845371; IMP (results in development of rib) PMID:16845371; IMP (results in development of vertebra) PMID:16845371
- Hoxd13 (homeobox D13): acts upstream of or within, IMP (results in development of limb) PMID:8106170; IMP (results in development of S4 vertebra) PMID:8106170; IMP PMID:8620844
- Col5a2 (collagen, type V, alpha 2): acts upstream of or within, IMP (results in development of vertebral column) PMID:7704020
- Chrd (chordin): acts upstream of or within, IMP PMID:11784076
- Trappc2 (trafficking protein particle complex 2): involved in, ISO
- Serp1 (stress-associated endoplasmic reticulum protein 1): acts upstream of or within, IMP PMID:16415102
- Pax1 (paired box 1): acts upstream of or within, IGI with Foxc2 PMID:10364424; IMP PMID:10364424; IMP (results in development of thoracic segment skeleton) PMID:11900462 | involved in, IBA
- Hexb (hexosaminidase B): acts upstream of or within, IGI with Hexa (results in development of rib) PMID:8896570; IGI with Hexa (results in development of frontal bone) PMID:8896570; IGI with Hexa (results in development of vertebra) PMID:8896570; IGI with Hexa (results in development of jaw) PMID:8896570; 2 more
- Errfi1 (ERBB receptor feedback inhibitor 1): acts upstream of or within, IMP PMID:17987665
- Mepe (matrix extracellular phosphoglycoprotein with ASARM motif (bone)): acts upstream of or within, TAS PMID:11414762
- Smad3 (SMAD family member 3): acts upstream of or within, IGI with Smad2 PMID:15183723 | involved in, IEA
- Pthlh (parathyroid hormone-like peptide): acts upstream of or within, IMP PMID:11606467; IMP PMID:8314082; ISO PMID:9008714 | involved in, IBA
- Pkdcc (protein kinase domain containing, cytoplasmic): acts upstream of or within, IMP PMID:21553379 | involved in, ISS; IBA; IEA; ISO
- Nkx3-2 (NK3 homeobox 2): acts upstream of or within, IMP (results in development of axial skeleton) PMID:11523821 | involved in, IEA
- Sh3pxd2b (SH3 and PX domains 2B): involved in, IMP PMID:20137777; IEA; ISO
- Col9a1 (collagen, type IX, alpha 1): acts upstream of or within, IGI with Comp PMID:18191556
- Ror2 (receptor tyrosine kinase-like orphan receptor 2): acts upstream of or within, IMP PMID:10700181
- Pth1r (parathyroid hormone 1 receptor): acts upstream of or within, IMP PMID:11606467; IMP PMID:8662561
- Hoxd12 (homeobox D12): acts upstream of or within, IMP PMID:8620844
- Hotair (HOX transcript antisense RNA (non-protein coding)): acts upstream of or within, IMP PMID:25909911
- Hoxc4 (homeobox C4): acts upstream of or within, IMP (results in development of C7 vertebra) PMID:8626021; IMP (results in development of T3 vertebra) PMID:8626021; IMP (results in development of T8 vertebra) PMID:8626021; IMP (results in development of T2 vertebra) PMID:8660891; 9 more | involved in, IEA
- Ift80 (intraflagellar transport 80): acts upstream of or within, IMP (occurs in bone) PMID:26996322
- Hoxa5 (homeobox A5): acts upstream of or within, IMP (results in development of thoracic segment skeleton) PMID:11900462
- Bmi1 (Bmi1 proto-oncogene, polycomb ring finger): acts upstream of or within, IMP PMID:7926765
- Hoxc11 (homeobox C11): acts upstream of or within, IGI with Hoxa11 (results in development of pelvic girdle skeleton) PMID:12869760; IGI with Hoxa11 (results in development of S1 vertebra) PMID:12869760; IGI with Hoxa11 (results in development of S2 vertebra) PMID:12869760; IGI with Hoxa11 (results in development of S3 vertebra) PMID:12869760; 6 more
- Wfikkn2 (WAP, follistatin/kazal, immunoglobulin, kunitz and netrin domain containing 2): acts upstream of or within, IGI with Gdf11 PMID:24019467
- Gja5 (gap junction protein, alpha 5): acts upstream of or within, IMP (results in development of sternum) PMID:15923624; IMP (results in development of phalanx) PMID:15923624; IMP (results in development of carpal/tarsal bone) PMID:15923624
- Wfikkn1 (WAP, FS, Ig, KU, and NTR-containing protein 1): acts upstream of or within, IGI with Gdf11 PMID:24019467; IGI with Fst PMID:24019467
- Foxc2 (forkhead box C2): acts upstream of or within, IGI with Pax1 PMID:10364424; IMP PMID:10364424
- Fst (follistatin): acts upstream of or within, IGI with Wfikkn1 PMID:24019467
- Pitx1 (paired-like homeodomain transcription factor 1): acts upstream of or within, IMP PMID:10101115
- Tgfb1 (transforming growth factor, beta 1): acts upstream of or within, TAS PMID:1436033; TAS PMID:8421714 | involved in, IEA
- Gna11 (guanine nucleotide binding protein, alpha 11): acts upstream of or within, IMP PMID:9687499
- Col11a2 (collagen, type XI, alpha 2): involved in, ISO
- Col1a1 (collagen, type I, alpha 1): acts upstream of or within, IMP PMID:8163675; ISO | involved in, IEA; ISO
- Gnas (GNAS complex locus): acts upstream of or within, IMP PMID:15797856
- Cacna1s (calcium channel, voltage-dependent, L type, alpha 1S subunit): acts upstream of or within, IMP PMID:6501560
- Tbx3 (T-box 3): involved in, ISS; IEA; ISO
- Zic3 (zinc finger protein of the cerebellum 3): involved in, IMP PMID:17127413
- Gusb (glucuronidase, beta): acts upstream of or within, IMP PMID:31974587
- Tle5 (TLE family member 5, transcriptional modulator): acts upstream of or within, IMP PMID:11984876
- Fam20c (FAM20C, golgi associated secretory pathway kinase): acts upstream of or within, IMP PMID:22615579; IMP PMID:22732358
- Hdac4 (histone deacetylase 4): acts upstream of or within, IMP (results in development of bone) PMID:15537544

Genes annotated directly: involved in, IBA (12):
Acan Bcan Col18a1 Col27a1 Hapln1 Hapln2 Hapln3 Hapln4 Mmp16 Ncan Tfap2a Vcan

Genes annotated directly: involved in, IEA (13):
Hoxa9, Hoxb4, Hoxd4, Bmp7, Hoxd9, Hoxa4, Smad1, Hoxc9, Smad2, Smad9, Hoxb9, Matn3, Smad5

Genes annotated directly: involved in, IEA; ISO (4):
- Col2a1 (collagen, type II, alpha 1)
- Chd7 (chromodomain helicase DNA binding protein 7)
- Trps1 (transcriptional repressor GATA binding 1)
- Fbn1 (fibrillin 1)

GO term: skeletal system development
The process whose specific outcome is the progression of the skeleton over time, from its formation to the mature structure. The skeleton is the bony framework of the body in vertebrates (endoskeleton) or the hard outer envelope of insects (exoskeleton or dermoskeleton).
Identifier: GO:0001501
Synonyms: skeletal development
Parent terms: is a system development; is a animal gross anatomical part developmental process
Child terms with annotated genes: skeletal system morphogenesis (265); embryonic skeletal system development (159); cartilage development (188); bone development (242)
